Organism: Schizosaccharomyces pombe
Source: Gene Ontology annotations
Aspect: biological process
Evidence codes: IDA direct assay

Genes annotated directly (2):
- sfr1 (DNA recombination mediator Sfr1): involved in, IDA PMID:24186976
- swi5 (protein Swi5): involved in, IDA PMID:24186976

GO term: meiotic DNA recombinase assembly involved in reciprocal meiotic recombination
The aggregation, arrangement and bonding together of strand exchange proteins (recombinases) to form higher order oligomers on single-stranded DNA resulting in meiotic recombination. Meiotic recombination is the cell cycle process in which double strand breaks are formed and repaired through a double Holliday junction intermediate.
Identifier: GO:0010772
Parent terms: is a meiotic DNA recombinase assembly; part of reciprocal meiotic recombination
